Set: Fasting Hypoglycemia
Species: Homo sapiens
Database: Enrichr library DisGeNET
Set type: genes associated with a disease
Resource: https://www.disgenet.org

Genes (29):
ABCC8, CACNA1C, CREB1, FOXO6, G6PC1, GCG, GLP1R, GSR, GYS2, H19, HNF1A, HNF4A, IARS2, IGF2, IL1B, INS, INSR, PHKG2, PPARA, PPARGC1A, PPARGC1B, PYGL, SERPINA1, SLC25A20, SLC37A4,
SOD2, TBX19, TNF, VAMP8
